Organism: Homo sapiens
Source: Harmonizome dataset HMDB Metabolites of Enzymes
Set type: metabolite
Association: protein-metabolite associations by manual literature curation
Measurement: association by literature curation

Genes (34):
APOA1, APOA4, APOA5, APOB, APOC3, APOE, CD36, CEL, CES1, CETP, CPT1A, CPT1B, CPT2, DGAT1, DGAT2, LIPA, LIPC, LIPE, LIPF, LIPG, LPL, MGLL, MOGAT1, MOGAT2, MOGAT3,
MTTP, P4HB, PLB1, PNLIP, PNLIPRP1, PNLIPRP2, PNPLA3, PNPLA4, SLC27A1

Gene set: TG(18:4(6Z,9Z,12Z,15Z)/18:0/18:4(6Z,9Z,12Z,15Z))
Link: http://www.hmdb.ca/metabolites/HMDB55375
